Gene set: Salivary_gland (part 5 of 5)
Species: Homo sapiens
Database: Enrichr library Jensen TISSUES
Set type: genes or proteins expressed in a tissue or cell type
Resource: http://tissues.jensenlab.org/

Genes, continued:
CCDC22, TUBD1, FOXP2, SELPLG, PPP1R12A, IHH, LRRC70, CAPNS1, ST7, GLIS2, YQ037, MVP, ZNF12, C10orf90, WDR83, PTDSS2, RNF168, UQCC1, ZNF662, HYKK, RWDD2A, ARHGAP4, TEKT3, ERG28, ACTG2,
WDR77, EIF2B5, ZFHX4, ZER1, PFN2, STATH, TPPP, FNBP1L, EML6, TENT5A, TMED10, MME, MLXIPL, CPA4, FAM30A, FDCSP, CDKN2AIP, PLCE1, ROPN1, CD3G, XAGE5, F8A2, LSR, IFFO1, MAPK11,
HSPA2, DHRS3, SLC1A3, PRODH, PCGF6, RUNDC3A, LRFN2, ENY2, SKP1, TMSB4Y, TJP1, NCF2, WDFY4, IRAK2, MOV10, RPAP3, LRRN1, ZC3HAV1, NELL1, PLGRKT, ARRDC2, KITLG, INTS11, TEPSIN, REXO1,
SYTL2, PDE5A, GABARAPL3, LRRTM3, FOXN3, SATB1, FCER1G, SPATA16, ZNF507, ATAT1, CTDNEP1, CPEB2, PALS2, BRWD3, ADAMTS9, DIDO1, DIPK2B, RNF26, PLA2G2C, LOXL1, AP1M2, TTC9, CD248, CHST3, SUN2,
HYCC2, IFT46, FANK1, KCNC4, RASA1, PDGFRA, PET117, SFXN5, C1orf174, FAM120B, OPTN, SF3B2, KLF8, MASTL, YIPF1, FOLR2, MORC4, B3GNT5, SAMSN1, SLC16A6, ZNRF2, MPG, KRT13, OR6P1, SERPINB8,
DDX23, GFOD1, BATF2, CPB2, UBE2U, OR10V1, UBA3, SPATA6, C4orf36, ZNF808, AMIGO1, SNX10, MYB, ANKRD49, MRTO4, IL40, VIPR1, PITPNA, MAPRE3, UBA5, ZFPM1, TMEM237, CLEC4D, IDUA, CCDC85C,
ABHD3, SPTSSA, ST7-OT4, SYDE1, ADAM23, SLC6A17, CALHM6, M6PR, STRAP, YY2, SENP3, FBXW12, STEAP3, DYNLRB1, PCDH12, SPMIP7, DNHD1, AQP1, OLFML2B, DDX60, CNNM4, KLHL20, UROS, RNF180, CLDN18,
SLC35G1, S100A6, GAA, NELFB, RIPPLY3, TNFRSF10A, CLCN7, TPH1, UBL3, FHIT, PILRB, OXLD1, AJM1, GPR155, F2RL1, SMN1, E2F1, SPATA19, ATP23, ADM2, STIP1, CTNND2, CCDC17, RIN2, VAV3,
SLC22A23, NDUFB5, ANKRD13C, ITGB5, CD1E, SEC31A, PSAT1, KDM5C, KCNE1, MT1H, PRDX3, SMC3, CCSER2, RALGAPA2, IRAG1, CMTR1, MYADM, FMO5, QNG1, PRC1, RHEB, CCDC9, FAM185A, ITCH, ZNF711,
BPIFC, PARP9, IGFBP3, RNF169, VPS4B, TMEM181, MAPK12, FKBP1A, SHC3, MTCL1, ZNF530, GPHRB, ADD3, CAPN3, CYB5R4, RAB5IF, TNNI2, DOLK, SOS2, ATXN10, RHOD, BRAF, ST6GAL2, HDGF, LRRC61,
ZNF462, POMGNT1, PSME2, H2AC1, EGR1, JUP, NBPF4, CPAMD8, COL10A1, MAPRE2, TTF2, AGT, L3MBTL2, SBK1, OR2AK2, GOLGA3, CYB5R1, IFI27L1, SLC37A3, NUMA1, BCAR3, RPL36A, MAP1B, KPNA4, LINC01565,
MAP7D3, WDR75, GJB6, NFS1, MIGA1, RBFOX1, ZNF90, HPS6, NANOS3, SLC29A2, SMARCAL1, SGCZ, REST, ZNF747, GNA14, LAMC3, TREX1, NEK7, CDK7, ST8SIA1, NEURL2, DOLPP1, SVEP1, ADAMTSL1, CEP19,
NLRC5, LMAN1L, KIF5C, TMEM140, USHBP1, ERH, CHST8, DKK3, C6orf62, ZNF511, HACL1, LMAN2L, COL4A2, TBCA, KLRG2, ABI2, KCNJ5, PFDN4, CRYM, CTXN1, ANKRD13A, ANP32E, SPI1, ATP6V1F, MTM1,
CHAD, ZNF219, CDKN2D, NRN1, NUP54, HTR7, THAP2, ITPRIPL2, STRA6, LIPT1, SIPA1L1, MPZ, C9, PNPO, CDH4, ECHS1, SOCS6, ZNF184, CXXC5, TYW3, RNASEH2B, COQ5, GJB1, ATP8B3, SMARCD1,
TM9SF2, ING4, XPO1, TMED9, SIX2, CENPT, TMEM132A, RBP5, BCL7A, MNMIP1, ZNF816, NEUROD1, TSPEAR, MUC19, APOO, ZNF326, PRPSAP2, CLPTM1, CENPW, GXYLT1, PIK3CD-AS1, LAMTOR4, ADGRL3, DNAJA1, ETFDH,
PLEKHA3, ARVCF, LZTS1, LRRC39, PES1, MFSD6L, RINL, MAP10, WASL, DAZAP1, FMO6P, HSH2D, RUFY3, RCAN1, RAB14, TGIF2, ERICH4, PPP3CB, USP28, GALNT1, RXFP1, CDC6, RNF152, NARS2, TMEM252,
MTMR12, CRYL1, HINT1, CISD3, EIF4ENIF1, PLCH2, MICOS10, DCAF16, GLT1D1, RHOV, AKAP13, RPRD2, GPR107, EPHA2, CDC42BPG, CAMTA2, LGMN, ADCY8, GGN, GTF2H2C, CACNB4, TECPR1, CCP110, MAP4K5, NTN1,
GRK2, ARID1B, SASS6, UQCRB, TUBA8, IDH1, NCAPG2, FBXO2, SSX4, GALC, IQCC, RAB32, CHRNB2, ZNF669, SPP1, ZNF45, SNX4, ATP8B4, TMEM18, SERPINB4, GAB4, PTPN11, ADGRF1, ZNF529, CAPN14,
LCMT2, UBP1, ZBED8L, NISCH, ZNF526, SIM1, ARV1, RPS5, TPD52, NDFIP1, DEFB129, ZNF133, ADAMTS4, TRIM32, NELFE, ZC3H3, MRPL18, CEP89, ADD2, PDCD7, CUEDC1, DYNAP, CRY2, MAPKAP1, XRCC1,
PRAMEF7, RPS3, DDX53, AP1S2, ZSCAN30, RELCH, PLAAT5, UXT, TMEM253, THOC7, C17orf107, LSMEM2, IMP4, KAT2A, EDEM2, PWP1, UNC119, TLE4, USP7, FGF9, POLR2K, EPB41L4B, DCTD, TMX1, ANKRD13D,
GSTCD, ZNF670, LY75-CD302, GTF2I, FRMD1, VNN1, RPN2, PSKH1, DRAXIN, CR1, TMEM39A, PLK3, AIDA, EMC3, RPL26L1, FUT7, RPUSD3, PATZ1, CEP57L1, SYNE2, CYYR1, RMI1, PPEF2, ZNF335, GNAS,
JCAD, PIGB, DPEP1, ZNF343, CSMD3, GLYR1, RTN4RL2, TAP1, RHOF, IRF2, XPNPEP1, NAA35, SCAP, ADAMTSL4, PRRG2, XG, CNTF, KALRN, GLTP, TM4SF18, HSD17B13, ACTR6, PSMG2, RALA, ZNF572,
PCSK1, POLR2A, NOP2, TESK1, PGM2, RASL12, SLC49A3, TMEM216, GNA13, KIAA1586, RPS6KA2, STARD10, SENP1, ATP13A5, STK31, SCNM1, SYNJ1, VPS37B, UBN2, KRT6C, IFIT1, VAMP8, BMPR1A, BRD7, CCSER1,
ACADS, G6PC3, GRIA4, KIAA1671, TDRD12, GATAD2A, MAPK8IP1, CLSTN3, RCE1, TMEM200C, PRDX2, SFRP2, OSBPL1A, ZNF66, ZNF17, SERPINE2, GNB4, DCAF13, Q9H388, DPPA5, AGRN, CLCN3, ROGDI, PSPN, LRRK1,
LIMS2, STK10, MYOC, DCDC2, F7, CBY1, UBE2K, ZNF579, PIR, GTF2E1, SMYD2, UBALD1, DUS2, TNFRSF1B, SESN2, SRARP, FAM153CP, PIK3C2G, CHRNA5, AGBL1, KCNQ3, TOP3A, RPA3, GAL3ST4, CYBRD1,
KIF3A, RNF181, ETNK1, STEAP2, SLC26A7, FGL1, PKP3, OVOL2, POLE, TMCC3, TRANK1, ARHGAP20, DHRS7, MAPK9, TXNDC15, PPP2R2B, CCDC110, PRKACB, PDE3A, SLC44A3, BLOC1S1, ZBTB11, TSPOAP1, RNF25, PHACTR3,
DKFZP666M039, NSF, TRABD, SLFN12L, SHKBP1, KLHDC8A, USP3, PRKD1, GRB14, DNAJB2, ZNF451, ST3GAL6, TMED4, RNF19B, COBLL1, C6orf132, PLEKHA1, THY1, GREB1, FBXW4, SCML1, LRATD2, PAFAH1B2, RITA1, SEMA4G,
SLC25A39, RFC5, CLSTN1, MYL6B, CTNNB1, LRRC8D, WFIKKN1, C3orf62, HIF1A, TNFRSF25, TACR3, RAD51D, RIDA, MYPOP, SEMG2, CD300LF, TNFSF12, GOT2, ZDHHC11, DLGAP1, RNF125, RYR2, LSAMP, CCNT2, PSENEN,
LINC02692, ATXN1L, SERINC1, NFIB, TMEM45B, DRC2, EMC4, DRG2, MOB2, FAM25G, KIF5A, FAM24A, DARS2, MYO5C, HS3ST3B1, PCBP3, RARRES1, CLEC10A, GOLGB1, AHNAK2, ZSWIM4, ALOXE3, RIMKLB, SLC1A7, CFAP119,
RALB, GSPT1, PDE6D, ADGRG2, TUBGCP2, PIGR, AGL, PNLIP, HIC1, NUP107, RGCC, ADGRA2, PPM1D, RAP1GAP, SIRPA, ROBO1, TMCO6, BSCL2, BPNT1, SULT1C3, DUOX1, ZNF165, A4D1Z2, TMEM94, PKP1,
LNPEP, SLC12A8, SNX25, RERG, ST8SIA4, DENND5B, MAGEF1, ATP1B3, SFRP5, TBC1D10A, CCNQ, TCTN3, ETNPPL, CLEC4A, ULK1, DEFA1B, SLX1B, HNRNPUL1, ARL8B, CCDC170, DAAM2, DCAF6, NOX1, FHL2, MCF2,
KRABD5, GOLPH3L, SMYD4, FJX1, SLC25A36, GALNT16, WDR20, BAHCC1, ZBTB42, SCIN, VANGL2, OR5T3, OTP, RGS3, PPP1R26, IL16, STAMBP, DENND5A, ABCG4, CERK, RSRC2, PABIR3, SLCO2A1, MAP4K4, NABP1,
DPH5, B4GALT2, HARBI1, MAP2K1, HEXIM2, ZNF180, GMPPB, GABPB1, KCTD5, CFAP96, NEDD1, YI029, SAMD9, LGALS8, FBXO44, IBA57, SRCAP, EFCAB3, CHRM1, PPP3R2, PLLP, FAM107B, QRSL1, LCP1, CST1,
DCAF10, MAGEB17, CLASRP, CDK14, WDR46, PBXIP1, RTL5, CHSY3, KIFC2, CYB5D2, ALG10B, REEP4, ALOX5AP, COLGALT2, BTF3L4, INF2, ZNF302, LRR1, GPR3, TRIM63, PPME1, MMP2, LINC02875, DCTN3, SHC4,
VXN, TFG, OR2D3, DAW1, ZHX3, KGD4, G3BP2, PTCD3, SELENOK, SLC52A1, SEPTIN10, SPART, MIS12, MTARC2, COL9A2, NDUFAF7, PPP1R15A, DPP7, PAPOLB, NDUFAF5, ABHD14B, CDK18, PHACTR4, SPON2, TRIM43,
SH3BGRL3, ABHD2, ASXL3, C11orf24, CBLL1, HDGFL2, MRPL10, LRFN4, LGALSL, RAB9A, LENG9, VEZF1, NDC1, RFLNB, ARMC9, NDRG2, LEUTX, LYPLAL1, KLHDC9, AGBL4, MESD, TRAM1, ARHGAP22, EIF2B3, CALD1,
ITPK1, PNPT1, SFXN2, PLEKHM2, POLR2C, LGI3, ELAC2, MARCHF3, CCDC159, HSPA13, COX7B, CNTROB, ABCC6, HAVCR2, EEIG1, PCCA, CPED1, MRPL44, CCDC125, POGZ, ABCB4, SETX, SPTBN2, MAP2, GNL3,
TAF1B, FAP, CMTM3, POPDC1, ACAP2, DYNLT2, MYCBP, RGS7BP, ZNF485, ZNF345, ZNF814, ADCY2, IGSF5, DPYSL3, BST1, SYT17, SMAGP, ADAM8, TAF11, PADI2, RBBP7, CNTN4, CCDC126, EAPP, EFNA5,
LTBP1, DNAJB5, OXSR1, PLEK2, RAC3, UGT2A1, ELOA, DYRK4, LCORL, CPTP, MAGEB16, CAMK1, TGFB1I1, LPAR6, WWP1, POU6F2, EPHA1, IPPK, EPB41L1, UBE2Z, BORCS7, OR10G7, TSPAN6, MIEF1, ADGRF4,
SLC51B, OSBPL3, IGSF22, ATAD1, EFL1, SLC39A11, TCIRG1, PLEKHG6, CCT6B, IDO1, PLPP1, SMIM7, BHLHE22, GLDN, ANP32B, CHMP4C, KIDINS220, NSMAF, LURAP1L, EFNB2, SRRD, TRMT112, I3L0F6, DCTN1, FAM117B,
LOC100288332, METTL25B, PDHA2, APBB1IP, LAD1, ZNF43, CELF4, MGAT5B, HDHD5, H2BC18, CCNG1, SNU13, NOL10, LYSET, PORCN, AMMECR1, FOXD4L1, NOC2L, PRX, HIP1, CARD10, EIF4G2, ANKS1A, FUOM, GYPC,
MAPK3, PPP3CA, ARAP2, STXBP2, EHMT1, MYOD1, NELFCD, ZNF22, KLHL36, CXCL3, ETS2, OS9, IAH1, GRID2, SYCP3, UNG, DAOA, DMTN, MBIP, DUSP22, SMPD2, MEAK7, IGFBP4, TELO2, SLC25A17,
SLC2A13, ZZZ3, TUBB2A, KCNH6, POLR3E, ZBP1, MYF5, ELP3, NT5C1B, CD81, LAMC2, PIM2, ENTPD6, RSBN1L, CS, MCOLN2, FSIP1, MCTS1, ZNF420, DHX33, GPM6B, SLC48A1, TFPT, CRACR2A, PRPF6,
KRTAP22-1, PPIH, SPZ1, CXorf38, TENM1, MPHOSPH10, LRTM1, TMEM151A, TCP10L2, SCYL2, SPTA1, SMPD4, TMEM9, HPRT1, GATA2, DDX60L, SMG1, PAN2, PGRMC1, RRAGA, ABCD4, LARP4, ZNF540, FBP1, KIAA1614,
KIF16B, VPS18, PDE1C, TMEM192, TYMSOS, IZUMO2, RNF144A, LGR5, EIF2B4, CD33, SLC25A47, SLC25A28, CYP4V2, STAB1, DDHD1, TMEM131, DUSP15, HSBP1, PSMD6, RTL4, FNTA, MSI1, RTN3, ZNF71, FASTKD4,
GPBP1L1, MRPL3, OR10Z1, OSBPL11, TDP1, ZNF500, PPP1R42, KLC4, AHR, APOL3, RCBTB2, DUSP12, TOR1AIP2, ATAD3C, HOMER2, MARK2, HLA-E, DMRTA2, SRP54, HNRNPH2, TTLL10, CFL1, FABP4, NPR2, C5orf15,
ARSG, CALU, JMY, PDZD4, PLBD1, FAR1, EDARADD, COA4, FGF4, TXN2, TRIM62, MGAT2, TMLHE, KRT86, KIAA0232, LLGL1, P2RY11, MMP24, CCDC24, EGF, SERTAD1, SOD1, TBC1D15, PLAAT4, RNF135,
POLDIP3, KRABD1, G0S2, WBP1, ZNF880, SLC35B4, NOA1, SDC3, UFC1, MRPS12, UBE2R2, ANKRD11, ACOX1, PCGF2, PROM2, ZNF804B, ZNF319, CPNE2, CNPY2, ACYP1, ZNF706, CHMP2B, MAP3K2, TCN2, KAAG1,
CLDND2, HARS2, DNM1, SFTPC, EMB, TM9SF1, SYT16, TADA2A, OR5L1, ACAA2, CNEP1R1, CACNA2D4, ZNF304, EZH1, ABCA8, MAP3K3, SLC7A1, SCYL3, USP53, BUD13, AKR7A2, KCNJ10, FBXO10, CYSRT1, SLC38A5,
TATDN2, ACAP3, CNTN6, TEK, ZNF549, HBG2, SLC8B1, ANAPC15, KLF15, PRRX2, DNAJC18, GABRP, SUCLG2, SCGB2A1, CT47A12, ZNF627, ITIH5, MITF, RPP21, NMNAT3, TTC8, ENTPD1, STK32C, HSPA5, IFNL2,
ZAR1L, CRYZL1, NOM1, SNX22, SELENON, DCUN1D1, VTI1B, DVL1, OR8S1, ATP5F1EP2, ENO1, CCNK, ESAM, NSA2, DUSP28, CDH11, TRIM49C, ZNF763, ZW10, PLIN4, SRRT, DSG2, COPS7A, WBP2, ERO1B,
TMPO, HOMEZ, NCF4, DIXDC1, COG5, NAA10, CWF19L1, DHX8, S100A11, UBE2M, OSBP2, XPNPEP3, ZNF839, COMMD9, MRC2, FSD1L, CPLX4, SLC33A1, TRADD, TM9SF4, MACROD2, FTH1, VWDE, ANGPTL1, RAD9A,
NOTCH2NLA, SUGP1, DOCK11, KLK12, SF3B6, TPRG1L, USH1C, PPIP5K2, WDR72, CRP, GSTP1, CCDC74A, MTMR2, GSTA4, DKFZP779J2370, UBE2G1, C9IZ59, TUBGCP3, EXOC4, SKP2, ERLEC1, FGD3, SPDYA, MIS18BP1, CPSF4,
S100A14, PHLDA1, DNA2, ARHGAP23, KDM4B, PDE4B, MTIF2, SPPL3, JAGN1, TRA2A, LSM7, CPA1, TAC1, SCFD1, FRS3, OXNAD1, MAP7D2, RREB1, APOBEC4, HNRNPA3, ST8SIA5, DDAH2, LHFPL6, VCPKMT, LTV1,
STXBP1, PDCD2L, DPP10, ACOT8, RETREG3, FBLN2, TFF2, ASS1, FAM133B, CCDC182, TM7SF3, LRGUK, C1orf35, SACK1E, SLAMF7, SKA3, FHIP1A, TBC1D25, TCF19, APRG1, MAPKAPK2, HEATR1, RAB21, SLX4IP, MYL12B,
KCNJ2, ACSM4, CSNK1G3, SPIN2B, ZG16B, PLCL1, YIF1B, OGFOD2, PGBD4, ZNF287, ABHD17A, C1QA, ATPSCKMT, FN1, PCSK7, MTPN, SPN, RPS6KA3, CDADC1, EZR, PAFAH1B1, ABCG2, LINC01599, HSD17B4, WNT11,
ZNF646, SPANXD, NDE1, SKAP1, HHIP, PCED1B, SDHB, F5H2M6, CTDSPL2, RRP1B, KCNB1, BCO1, REXO2, PPIL2, COPB2, TMEM87B, NFATC2IP, DNAJA4, POLR2G, CCT3, NOL7, CLTA, EIF4E2, MON2, FKBP4,
ADGRA3, TRAPPC2L, CDKN1B, LOC100288336, CDK5RAP2, RAP1GAP2, ISCA1, KCNQ4, TBC1D3, SLC71A2, DEFB114, KSR1, PRKRIP1, SLC44A1, CRX, P2RX4, ZNF18, SYT8, RBM39, GPR21, TARBP1, RPA1, ZNF205, CRABP2, ZCCHC10,
ECI1, ITIH2, GRM4, ITPKB, PDK3, GFPT2, REG3G, MED20, ARHGAP15, SLC71A1, CST9, SLCO2B1, CD164, PCDH9, LINC02691, EED, SDCCAG8, MLPH, STX17, TMEM222, ACBD7, EPS15L1, ESRRG, ZBTB43, CSRNP1,
OR4X2, ICA1L, PPP1R3D, ANXA11, HACE1, ZNF207, CDK13, PRDM12, TESMIN, SRP72, HNRNPM, Q8NAS8, DDX47, ARMC5, ACTBL2, ATP13A3, HSPBP1, SIL1, APIP, SMARCA4, CYB561D2, DOCK2, TPCN2, RC3H2, DHX40,
UTRN, ZBED1, PPP2R3A, STOML1, HSPD1, ICMT, LEPR, TBC1D2B, ELOVL1, SIPA1L2, CHRDL1, LMAN2, GPX4, ADCY3, PSMD1, PXN, CLEC12A, CDNF, UNC80, CYC1, NHEJ1, ARMCX4, APH1B, FGGY, ATRN,
PABPC4, TYRO3, CREBBP, SLC5A3, SHISA2, PAPSS1, DDX6, STK38, MOS, PPP4R2, COLGALT1, MRGPRD, LYRM1, ZNF773, NAGPA, KCTD9, SGPL1, NDUFA3, TMEM45A, KIF22, SPATA21, CHD2, KLHL5, MAN1B1, PFKM,
BSX, DNAJB1, USP54, SUOX, SLC16A8, GLOD4, GATA1, TIMM13, DDX19A, C9JKK2, NFATC3, PHLDA2, DHDDS, ZNF652, CUL3, SPATC1, LENG8, ACSL4, AGXT2, PLEKHA6, ANKEF1, AKAP6, OPN3, CCER1, RAB6C,
AFF4, CTSF, TAB3, VIPAS39, LOXL4, RIIAD1, OR51D1, WIPF1, ACOT7, RETREG2, TNNT2, SNX6, SLC35C1, GBP7, DEFB116, TSC22D4, TIGD7, AP5S1, MCM5, SRSF10, PELP1, PKM, ZDHHC5, ZMIZ1, AC115618,
ZNF677, MTCH2, ZRSR2P1, OR2T11, ZFAND1, CENPL, BTBD18, FOXA3, MCMBP, ATP6V0E2, LANCL2, TMEM52, NDUFA6, GAS1, CXXC1, GTF2IRD1, NOL3, SLC44A5, SLC1A2, ABHD1, FAM161A, OR6B2, ZNF708, PDE7B, MTREX,
B3GAT3, HAAO, ADGRG3, SNX21, CAP1, GGT6, VPS52, CENPF, TRAPPC6A, PROX2, GSN, BLTP3B, RNF31, SEC24D, TAMALIN, WBP4, COA1, APOE, ZNF398, DOK7, ZFP82, SERPINB5, SHLD2, RNF43, DUSP4,
MRPS16, PKIB, FNDC3A, C11orf58, SMG8, DMTF1, SPG7, CKLF, ZFTRAF1, TKTL2, ZNFX1, MIR9-1HG, PUDP, LYSMD3, ADGRE3, ASCC3, SCARA3, LY96, BRIP1, DUSP6, SART3, TCF12, PIGW, FIRRM, TMPRSS13,
SUPT20H, CCL21, INSIG1, ADNP, NUP37, TSC22D3, ZNF787, CYRIB, CTRB1, LAMP3, FMNL1, GSTA2, ALDH2, WDR76, H7C1X1, IL1R1, TNMD, MBLAC2, NFX1, RPS2, POLR1B, PAF1, GLIPR1, CCDC152, KIAA1549L,
BCAT1, VPS51, ATP13A4, RPL11, GDF6, C1orf53, KATNBL1, UBE2L3, ZNF23, AFG3L2, CCNB2, MKNK1, CATSPERQ, TDRD5, LYVE1, GPRC5A, SNAP23, FOS, ICOSLG, CLEC3B, OPHN1, LAGE3, PLCD1, GPD1L, KAT14,
AEBP1, KCNN2, EEF1AKMT3, HELZ, IGF2BP2-AS1, FEM1C, INTS6L, DLL1, ZKSCAN1, HECTD3, FZD6, FSCN1, DHAS1, KIAA1328, TCP1, SGSM3, TWF2, LGALS3BP, HELQ, SFXN4, BBS10, FADS2, NEDD8, IQCB1, REC114,
PLPP6, NADK2, CENPE, ISL2, PRR7, RHOU, LRRC7, PPP4R3B, SLC4A2, LDHB, DEK, ESCO1, IKBKG, RPP25, TRAK2, IFT140, H2BC17, TENT5D, FAHD2B, RUSC2, COL12A1, ADAM9, CCDC191, STK16, DNAJC6,
SOX2, MYT1L, TMEM160, GOLGA2, PYROXD1, BPIFB2, ORAI1, TRIM59, TDG, TMT1B, CDC73, ASPH, PLEKHD1, ACKR3, STK33, OVOL3, XRN2, ODF2, SKIC3, PRR12, CHRAC1, TSC22D1, POTEJ, PFDN5, RHOJ,
RBFOX2, SLC29A1, LIPA, TMEM204, SMG6, PRPF38A, IWS1, TSPAN14, KCNMB2, DYNC1LI2, SLC17A8, LAIR1, YBX1, LTBP4, PARP6, CARINH, TXLNB, NYAP1, NUDT15, CIART, PDCD10, TBC1D4, REX1BD, ADAM2, RPUSD1,
VRK1, ALKBH1, FCAR, TNFSF10, IFI6, AKIP1, D6REZ9, AKR1B1, KCNT2, ANGEL2, PTPMT1, NAT9, ZBTB49, HUWE1, NSUN2, TRIO, CNOT7, PPP5C, EIF3A, LHPP, LINC02871, PSMB4, RGS4, NBPF20, CACNA1D,
HIBCH, EXOSC10, CHMP7, LRCH4, CD3D, BPIFB6, ZFP62, RAB18, GIT2, EBF1, ZFYVE28, TXNDC8, EFNA4, SLC3A2, BPIFB1, MPDU1, ZNF879, CD74, RASSF9, ELAVL1, ZMYND10, ZNF641, MAB21L1, CYCS, SP100,
GPLD1, FGF19, E7ENX8, SERTAD3, AVPR2, CNIH1, HS6ST2, PTK6, STYK1, TRIM33, BEX2, CTPS2, GOLGA8A, PAK1IP1, TAF8, RPS13, PCP4, TMEM98, CWC22, P3H4, VANGL1, TARS3, ACAD10, C5orf46, LRRC25,
RAD52, ZNF860, EGLN1, GADD45G, CACNB2, PDGFC, CELSR3, COPS2, STPG4, GGT5, PLOD2, COL5A1, CTSS, GLCCI1, PCDH11X, GOLGA8O, MFSD11, ITPR1, C6ORF50, FGF10, BOD1L1, UQCC2, CCDC160, ASPSCR1, TRMT2A,
PRAP1, NWD1, TSHZ1, DDO, APOD, PEX26, NECTIN3, AREL1, DDX54, GRK6, CALHM3, GOLPH3, GIMAP6, TAS1R3, CFAP74, RRP8, GTF2IRD2, Q96NP5, HIPK4, ARHGAP33, SPRY4, HAUS7, AOX1, DIPK1A, PLA2G15,
MS4A13, NVL, TTC33, FMC1, MERTK, ATP6V0D1, WT1, CELA2A, FRMD4B, NAP1L5, PIWIL3, NEK11, CRIPAK, KCNC2, SF3A1, MUSTN1, ADD1, ARMC8, WDR82, PHKG2, BRMS1L, UBE2V1, PMS1, ELK1, RIMS2,
CHTF8, IDH2, EEF1E1, CAP2, ZNF121, C8orf34, GUF1, VASN, GAS6, MYCBPAP, PHEX, ANGPTL5, KAZALD1, ENHO, ARG2, SRSF1, RHEX, SEMA4A, MYH9, THOP1, SOD3, LAS1L, C20orf96, NR1H3, MGST1,
CPQ, PMCH, IL12RB2, PPP1R11, DIAPH2, ETV3, FRS2, CD300A, YTHDC1, DHRS7B, ALDH3B2, UBALD2, NPM1, ERV3-1, HMGB3, TTC16, ABCC1, PHF2, KDM2B, CMSS1, ZNF449, EGFR, HTRA4, RASAL3, GLI2,
MRPS9, SACK1A, CDCP1, TAX1BP3, CHCHD4, CNN1, LBP, PHC2, PLVAP, FABP12, SASH1, PSTK, PHF20, TCF25, YJU2B, IFIT3, ZFR2, CMTM4, DGUOK, P2RX6, UBXN2A, SURF2, UBTD2, TOMM34, C9orf72,
NMT2, KCNMB3, SPATA25, PPP1R1A, STPG3, CDCA3, DPY19L4, AADAT, CBLC, H1-2, PIK3AP1, PSMC3, CAMP, OGN, BCL11A, CGAS, OCRL, TMBIM4, TM6SF1, MSH6, FOXP4, C10orf53, MFN1, AAR2, ACP5,
IRF2BP1, PROZ, MARVELD2, NCDN, EMILIN1, ATP5F1B, C5AR1, FIGN, RUSF1, HLA-DRB1, CIRSR, ZNF395, MYO5B, GPC6, MRPS17, ARMH3, RPL28, ASB9, C1D, PCDHB7, OR10AD1, NKAIN4, ANKAR, OCEL1, CLPP,
HR, HLA-DQA2, RABGGTA, RBM19, APEH, CRIPT, SIX1, DEUP1, SETMAR, FNBP4, SLC22A17, NAGA, SEPTIN1, CPB1, HNRNPA0, TRMU, SECISBP2L, HMGCL, PIGN, JKAMP, NOS1, TLCD3A, SPSB1, PZP, FCF1,
CYBA, EPG5, EML2, ACTR10, NYAP2, ARID4A, ZNF416, AARS1, NOL4L, DDX21, FOXRED1, NXN, LOC728763, TTC22, MTR, FRG1BP, CPSF3, PPIE, PPP1R9A, IGF1, INTS7, CCS, SPINK5, CHCHD6, RPL29,
SLC41A1, GPR137, DPAGT1, GSK3B, SCAF1, P3H2, ABI3BP, MTHFD1L, TMEM144, PROSER3, MSRB3, DUSP7, RFTN1, NTN4, FLI1, GSTM4, ACTA2, RIF1, HDAC11, RAB4BP, ATP11B, MPDZ, CLIC6, PLIN5, B4GALNT2,
FGF12, HAUS3, TMSB4X, MRPL41, RPL7L1, COG8, H2AC21, PHLDA3, H4C13, Q6ZRL6, EMP1, KIF1B, GOLGA8N, PSTPIP2, FER1L6, TES, MRPL57, WFDC3, LRRC8C, ZNF600, FSCB, SLC30A1, ARHGDIG, TRIM65, YARS2,
RXRG, SNX7, ZNF586, TMPRSS4, VTI1A, GHITM, NEMP1, PIGL, ARHGDIB, RNFT1, PSMD4, MBNL3, CFAP97D1, PTMS, ATP6V1C2, PRKCD, LAMTOR1, GCH1, BICRA, GBA1, RPE, GJA1, ZBTB3, MT-ND6, IL19,
TMEM184A, CCDC136, BCAS4, MIR1915HG, DDX59, TNFAIP2, RIMOC1, NLRP4, PTP4A1, ITPR3, BIRC2, ZNF28, TMEM63A, ENPP5, HMGCS2, HEATR3, SGCB, FRG2, MUC3A, ACTMAP, TUBGCP6, RTL3, ZNF436, EDA, TBK1,
PURA, CXCL11, DIABLO, SPICE1, CRISP2, SIRT6, FOXH1, ZC3H15, PANK3, ATP5MG, GALNT6, PRAF2, CD63, MAPK13, SPATA31F1, H2AZ1, KRTAP21-3, ABCA5, RDH5, PCNX4, COL1A2, SURF1, PER2, SNAPC2, UBQLNL,
TP53BP1, WDR11, FIBIN, FAM228B, FAR2, PMAIP1, MRPS2, IL15, FA2H, USP8, CRCP, ACTN2, PLEKHG7, IL3RA, LMLN, MYO9B, CFAP90, ZNF623, RGPD3, ZDHHC6, GJD4, MRPL13, FZD7, Q1AN28, PKD1L1,
FLYWCH2, DNAJB4, ZFR, PSPH, CRMP1, TRMT61B, KATNA1, C2orf80, SLC39A3, ZMPSTE24, ARHGDIA, GK, MFSD6, PDLIM4, ARHGEF28, ARFGAP1, NFIL3, TFAM, SERPINA1, FGD6, ATG16L2, PTOV1, ZNF667, MT-ND2, HSP90AB1,
SMURF1, SLC12A6, CEP104, KHK, POU2F3, TLDC2, EIF2B1, CACNA1B, DKK2, MAU2, OGFOD1, HAX1, G5E958, PCDH1, CETN3, PPP2R5B, TMEM132C, CRYBB3, PHKA2, METAP2, NT5DC1, NOG, PGM3, CYP2C8, TEF,
CRYBG1, ZKSCAN4, TBC1D2, PFN1, SLC34A2, SAXO4, ERC2, TMEM109, SLC13A5, TP53BP2, RPL37A, METTL16, RNF148, PJA1, ZNF830, TLX1, RSL1D1, ZNF404, ANKRA2, HAO2, TMEM141, PP13004, ZNF555, C4orf33, AS3MT,
AKAIN1, STK26, S100P, METTL2B, OR1S1, SLC35B2, PTGR3, FUBP1, ANKRD36, ADAMTSL5, NR1D2, PLAGL1, DCUN1D2, PLPP3, NDUFA9, DEFB1, NRBP1, ATP6V1E1, TRA2B, STRIP1, ZNF214, KRTAP24-1, ACP3, CHUK, RAPGEF3,
UPF3B, CNBD2, ZWILCH, BCAS2, TMTC3, ZNF611, NT5C3A, TOMM22, UHMK1, TLR4, DDX20, SC5D, RAB27A, LRRC19, TNFRSF13B, MCRIP1, RSRP1, RAPSN, PRRT1, ARL6, GNAT2, KCNK15, BTK, USB1, CCL3,
PHLDB2, SMCR8, LIFR, ERGIC3, RUNX1T1, SMC1A, MT-ATP8, KLF2, ETHE1, SMPDL3B, SOX9, RALGDS, TADA3, EMC7, MSANTD4, APOBEC3G, TPSAB1, PRH1, LPIN2, ANKRD20A1, KLHDC2, TMF1, UBR2, NUBP1, ADIPOR1,
RPP30, ALDH4A1, RIMKLA, CLOCK, PTN, KDM4A, SIM2, RAET1E, ANAPC16, WDR74, IL1RAP, SCO1, MXI1, THAP9, ALKBH4, SCN1B, CYP2W1, SLC17A5, DEPDC7, DPT, FIBP, CCN1, ZNF605, TBC1D7, NPIPA3,
CHMP3, C22orf23, ADPRM, TBX3, RNF6, RSPH10B, MND1, TBPL1, HSFX2, PTER, FAM222B, GLP2R, ERCC4, SIGLEC7, TSACC, AMDHD1, HIC2, BANF1, MARF1, GDPGP1, CDKL1, MED4, EI24, ABCB5, ADGRG1,
TMEM78, ABHD17C, MBTD1, CCDC154, PRICKLE1, DHX58, LYPLA1, DDX24, NME5, MCM9, CARTPT, FAM53B, RCC1, FXR2, MAPRE1, HPCA, THNSL2, GRM7, TRIP11, C9orf163, USF3, ZNF468, ISLR, C21orf140, KCTD12,
RPS19, ZNF844, ANGPTL6, TRIM60, MARCHF4, RBFA, PBLD, TEP1, GNG5, SAMD13, MCFD2, ERLIN2, SLC24A1, VIPR2, FUT6, EMP3, DNAJC4, VCF1, NDUFB3, PCBD1, GPC5, PTPRCAP, POLR2J, HSPG2, CCAR1,
RNF130, STRC, HTR2B, G5E942, RO60, MST1, RLIM, RASA3, ZDHHC7, ARIH1, GDI2, BAG1, HROB, CPEB3, NRG2, VPS29, MYO1G, SLC25A30, CHRNA7, C1QTNF7, KCNG2, TMEM9B, SUMO2, ABCE1, LHB,
BRAT1, AP5Z1, RPS9, KDM5B, FEZ1, FIBCD1, DRC1, NICN1, TTC38, TIPE2, TMEM165, ACTA1, PFDN2, POLR3F, SLC39A14, NPHP3, TNFRSF11B, CALM3, XPO6, CSDE1, TUBB4B, URB1, ACSM1, TYW2, CD22,
DIS3L, INTS4, TFIP11, CYTH3, CTAGE4, QRICH2, GSTT1, PARP11, AGPAT2, APC, RPS6KA1, CST2, TRO, TET2, KLHL38, MMEL1, H1-8, NEUROG2, SUCLA2, COG1, ARHGAP32, CSMD2, KLHL11, AC145205, ZBTB18,
RMND5B, SNRNP25, IL6R, CLK4, SH2B1, IDE, PDE3B, GZMM, ACER2, RECK, POLI, PGAM2, MARCHF5, ATG10, GTF3C4, PRKG1, GGA2, WASHC4, PPP2R5A, ELAVL3, MZT2B, GEMIN6, WNT7B, NEK8, LYZL2,
DTX4, FAM89A, SMTN, TNRC6B, VIT, AGTR1, C1QTNF12, CCDC40, HUS1, EIF4EBP3, COX5A, MROH6, HGSNAT, EFCAB13, ATG9A, ZHX2, NYNRIN, DMP1, ZNF181, RPS21, ALG6, ATP6V0C, UBE2NL, NAA25, RHOBTB3,
ESRP1, UBE2B, HAMP, SHROOM3, ATG4D, KANK2, GPER1, SNUPN, RIOK1, EPS15, NDUFS6, TRIP13, DAP, CRTC1, ASB12, CMYA5, EEF1A2, UBE2D4, DNAJC2, ARPIN, XDH, MORF4L1, VMAC, FOXA1, SH2D4A,
COPZ2, ZNF776, SLC16A1, LARS1, GALP, COMMD6, DBR1, APP, ROBO4, ISM1, MON1B, SERP1, AQR, KLHL1, SPTLC1, CTIF, FBLN7, CDKL2, MTCH1, BPIFA2, CASP10, ARFGEF3, TCP11L1, KHNYN, MRM3,
PRKCSH, PDZRN4, NUFIP2, LRRC75B, EEF1AKMT2, CRTAP, SPRY1, ZFAND6, ST18, CFAP141, ST13, SLC2A4RG, GPSM1, SOCS4, AFG2B, CXCL8, IFNE, ZNF292, ECM1, SMG5, PHF14, FBXL8, LRRC71, RANGRF, CCL14,
DNAJB12, TMPRSS11D, H0Y6H1, ZNF608, USP4, LINC01620, GLT8D1, RAB4A, MFNG, POLM, GPALPP1, GOPC, TM4SF5, ADSL, APOL5, GPRASP1, ARL5B, CHPF, PHF8, CALHM4, NDUFA1, PDE2A, MS4A18, RASEF, XKR6,
CAPN6, UPK3B, ATP2B3, OR2B11, KIF9, RTN4RL1, HBP1, FARS2, QDPR, ATG3, KCNJ15, IRS1, SLC25A40, FBXO3, WWTR1, GPT2, FHL1, MYO7B, HYAL1, RPS23, TAPT1, USP14, TMPRSS12, PRR23E, POMP,
ANKRD61, CMTM7, ARTN, MED14, COMMD4, PCDHB14, ALDH1L1, RUNDC3B, MATCAP1, TBC1D22A, POLR2E, TDRP, MYL10, VAT1, RFC4, TMEM242, ZFP30, TUBA1A, SHISA6, ENPP1, TGDS, OTOP3, TINF2, LINC02897, PTP4A2,
ITGA3, SELENOT, HIPK3, KLF3, AMIGO3, USP31, SLC4A3, TRPV2, GPR27, GINS2, RNMT, MFF, IQGAP3, GRAMD1B, NUDC, NINL, TMEM205, SLA, NDUFA7, SSX3, DLG2, LILRA4, OR2M4, PCGF5, ZNF274,
PCK2, PRMT3, PRKCQ, ADAMTS5, SAPCD1, BCL9L, EIF3F, TLR5, MICAL1, UBFD1, NFYA, ADGRL4, TRMT11, SOCS1, NMU, IFT20, MAGED4B, AMD1, PRKAR1A, OR13D1, BEX3, PABPC5, NR5A2, FSAF1, NHERF4,
HCRT, WNT16, MAML2, HSBP1L1, HDAC6, EFCAB5, EIF5A, SPDEF, CIPC, COLCA1, SLC39A2, DHX57, LMO4, ANXA7, CREB3L4, PNP, MX2, EXOC6B, MED9, LRRC52, TARM1, ERLIN1, OR10K2, LEPROT, NXNL1,
TSNAXIP1, OTUD6B, PP2D1, SCGB1D2, FLT4, MRPS7, KRABD2, SLC46A2, MACO1, LACC1, HS6ST1, RIOK3, UTP25, PPP2R5C, MRPS25, ZMAT1, BIRC8, CSRNP2, NHSL1, KPTN, SSH3, ZNF280D, PBX3, KHDRBS3, DCTN2,
POT1, TMEM53, UVRAG, LRRTM1, GLP1R, SRFBP1, CLDN11, ABTB3, ZBTB10, ZNF487, SMIM14, LIPI, F6X152, TAF6L, LAMTOR2, PLCL2, PAG1, PCYT2, RCOR2, HDHD3, RNASE10, ADAMTS1, PACS2, USP12, NAT16,
TRIM71, CDC42EP2, FERMT3, MID1IP1, TRPT1, CORO7-PAM16, LRRC58, CALML5, NAPB, DENND6A, F8, CARD11, TMCC2, H2BC12, FUT3, DCAF4L1, DIP2C-AS1, KIF21A, PTPRR, BIRC3, DEAF1, RPS4Y1, RPGRIP1L, SEMA4C, BMI1,
EXOSC1, CAMK1D, IST1, TAF1D, CLMP, ZMAT3, NOSIP, ABCA10, LIN9, JAM2, TLCD1, SBNO2, VPS13B, TMED6, SMARCB1, H3C15, PTPRU, ATP6AP2, ZNF707, PLAC8, CRIP1, FNDC3B, CA6, SMURF2, KRT10,
L3MBTL1, CHP1, SAP130, HACD1, SLC35D3, NFATC1, GTF2H3, CPLANE1, RAB11FIP5, SUFU, NTRK2, PPP1R13B
